GO term: structural constituent of postsynapse
Species: Gallus gallus
Database: Gene Ontology annotations
Description: The action of a molecule that contributes to the structural integrity of a postsynapse.
Identifier: GO:0099186
Parent terms: is a structural constituent of synapse
Child terms with annotated genes: structural constituent of postsynaptic specialization (4); structural constituent of postsynaptic actin cytoskeleton (3); structural constituent of postsynaptic intermediate filament cytoskeleton (3)
Aspect: molecular function
Evidence codes: IEA electronic annotation

Genes annotated directly (1):
- SPTBN2 (spectrin beta, non-erythrocytic 2): enables, IEA

Further genes annotated to more specific terms (10):
A0A8V0ZNK1, ACTB, ACTG1, ACTG1L, DLG1, DLG2, DLG3, NEFH, NEFL, RAPSN
